Organism: Homo sapiens
Source: ChEA3 tissue library, muscle
Content: genes co-expressed with the factor in samples of this tissue

Co-expressed genes (300):
SCLT1, CEP57L1, ZNF85, NPAT, ZNF616, CEP295, SRBD1, ZZZ3, ZNF678, ZNF557, SPICE1, ATM, CENPC, TRNT1, ZNF234, ZNF28, TRPM7, ZFP82, AFG2A, USP37, FER, VIRMA, CEP162, ARID4B, ERCC6L2,
ZNF626, AQR, TYW5, CPLANE1, ZNF451, CNOT2, ZNF426, GDAP2, TASOR, SMC6, ZNF486, TOR1AIP2, ZNF829, ZNF230, CTDSPL2, RPGRIP1L, TMEM170A, CEP44, IFT88, ZNF430, KRABD5, CEP97, TPR, ZNF221, NBEAL1,
POFUT3, INIP, ZNF81, ATR, CCDC66, ZNF254, ZNF484, TBCK, ZNF107, NPHP3, SMAD5, RO60, POLK, ZNF548, ZNF583, ZNF559, BDP1, TMEM68, ZNF701, PIK3C3, ANGEL2, ZBTB41, ZBTB35, S100PBP, ZNF43,
SANBR, TEX10, ZNF644, CNTLN, TRMT5, GCC2, ZNF121, SMU1, ZNF225, ZSCAN12, LIN54, ZNF260, CHD9, THADA, ZNF570, DNAJB14, ZNF675, ZNF708, TRIP11, RBMS3, MCM9, ZNF841, MITD1, CEP192, MRPL42,
NEK1, SLC38A6, LIN7C, TTC5, MAN1A2, KDM5A, ESCO1, PUS7L, GTPBP10, TGS1, ZNF737, PHIP, PHF3, ZMYM1, ZNF141, FBXO22, MGA, PHF14, POLN, STXBP4, ALG10B, CEP126, ZNF714, RAD51B, PIBF1,
RAPGEF6, VPS54, CEP78, BCLAF1, PPIP5K2, WDR5B, ANKRD36B, SLC30A6, ZNF321P, WRN, PTPN2, ZNF813, ATF2, CC2D2A, RAB3GAP2, KIN, RUFY2, CRLF3, GPALPP1, RLIM, APLF, APPBP2, C11orf65, ZNF292, ZNF148,
ZFP30, ANKRD36, TMEM67, SCAF11, ZC3H14, ACAP2, INTS2, ZNF623, ZNF736, UTP23, ZRANB3, SLC30A4, TRAPPC2, PTAR1, TBL1XR1, PDS5B, ZNF283, TBC1D31, STAG1, MPHOSPH9, CSNK1G3, ZNF354C, MIS18BP1, PCDHB11, RAB2B,
AKAP10, ATP7A, ZNF525, SLC33A1, SP3, ZFP14, SMARCAD1, ZNF490, ANKRD36C, ZBTB37, FOXN2, MTAP, LRRC58, CPSF2, NAPG, CEP135, SENP5, PHACTR2, INTS6, PCNX4, SECISBP2L, DNAI4, PIKFYVE, MRE11, ZNF766,
SUDS3, DMXL1, METTL6, DDX52, IRAK1BP1, KATNBL1, SHPRH, ATRX, MOSPD2, CTD-2192J16.17, TOPORS, DENND4C, ODR4, ICE2, SETX, SLC25A53, ZGRF1, MED17, QTRT2, DYNC2H1, TFPI, PARP11, USP8, ZNF674, UBXN7,
THOC2, ZNF329, FAM151B, CEP290, KIF3A, ALMS1, ZNF845, FANCM, RANBP17, ZNF264, USP34, ARFGEF1, LTN1, ZNF226, DDX18, PMS1, SLC35A5, GPATCH2, PAPOLG, CYP20A1, TMOD3, C9orf85, SYAP1, NUP155, DDX6,
CASP8, CCDC186, NOX5, GNAI3, TAF1B, AGO3, POLI, ANKRD17, PRDM5, KIAA1586, ZNF8, CHEK2, CFAP20DC, VTI1A, SDCCAG8, ZNF93, RP11-705C15.2, ZNF615, ZNF432, XRN1, CREB1, KBTBD6, ZMYM4, ZNF549, DCLRE1C,
ZNF195, CCDC144BP, TMEM135, AL109923.1, CCDC62, TAF2, EVI5, MIER1, POT1, FBXL2, ZNF667, VPS13B, ZNF621, PDS5A, KIAA0825, SRFBP1, CCDC77, TRDMT1, SMC5, ZNF780A, DHX8, ZNF543, BBX, ZNF765, ZNF826P

Transcription factor: ZNF624 (zinc finger protein 624)
